Drugs and their targets in the Therapeutic Target Database (DSigDB)
Organism: Homo sapiens
Each line gives the genes, then the name.

inhibitor of CNR2, CNR1 -> CHEMBL374254
inhibitor of CNR2, CNR1 -> CHEMBL260130
inhibitor of CNR2, CNR1 -> CHEMBL1214644
inhibitor of CNR2, CNR1 -> AM 281
inhibitor of CNR2, CNR1 -> CHEMBL265934
inhibitor of CNR2, CNR1 -> CHEMBL381689
inhibitor of CNR2, CNR1 -> CHEMBL216837
inhibitor of CNR2, CNR1 -> CHEMBL558709
inhibitor of CNR2, CNR1 -> CHEMBL262337
inhibitor of CNR2, CNR1 -> JWH-147
inhibitor of CNR2, CNR1 -> CHEMBL220352
inhibitor of CNR2, CNR1 -> CHEMBL263386
inhibitor of CNR2, CNR1 -> (5-(2-fluorophenyl)-1-pentyl-1H-pyrrol-3-yl)(naphthalen-1-yl)methanone
inhibitor of CNR2, CNR1 -> CHEMBL259723
inhibitor of CNR2, CNR1 -> 914458-39-2
inhibitor of CNR2, CNR1 -> CHEMBL376028
inhibitor of CNR2, CNR1 -> CHEMBL434351
inhibitor of CNR2, CNR1 -> CHEMBL218253
inhibitor of CNR2, CNR1 -> CHEMBL264412
inhibitor of CNR2, CNR1 -> Win-55212-2
inhibitor of CNR2, CNR1 -> JWH-133
inhibitor of CNR2, CNR1 -> CHEMBL426706
inhibitor of CNR2, CNR1 -> CHEMBL260005
inhibitor of CNR2, CNR1 -> Surinabant
inhibitor of CNR2, CNR1 -> CHEMBL385940
inhibitor of CNR2, CNR1 -> CHEMBL375791
inhibitor of CNR2, CNR1 -> CHEMBL219970
inhibitor of CNR2, CNR1 -> CHEMBL220413
inhibitor of CNR2, CNR1 -> CHEMBL512531
inhibitor of CNR2, CNR1 -> CP-55940
inhibitor of CNR2, CNR1 -> CHEMBL216836
inhibitor of CNR2, CNR1 -> CHEMBL375802
inhibitor of CNR2, CNR1 -> CHEMBL384897
inhibitor of CNR2, CNR1 -> CHEMBL266712
inhibitor of CNR2, CNR1 -> Dexanabinol
inhibitor of CNR2, CNR1 -> CHEMBL262336
inhibitor of CNR2, CNR1 -> CHEMBL261494
inhibitor of CNR2, CNR1 -> AM-1241
inhibitor of CNR2, CNR1 -> 914458-31-4
inhibitor of CNR2, CNR1 -> CHEMBL218956
